Creutzfeldt-Jakob disease
Homo sapiens, DISEASES (Jensen lab), experiments channel; confidence from 1 to 5

A rare transmissible encephalopathy most prevalent between the ages of 50 and 70 years. Affected individuals may present with sleep disturbances, personality changes, ATAXIA; APHASIA, visual loss, weakness, muscle atrophy, MYOCLONUS, progressive dementia, and death within one year of disease onset. A familial form exhibiting autosomal dominant inheritance and a new variant CJD (potentially associated with ENCEPHALOPATHY, BOVINE SPONGIFORM) have been described. Pathological features include prominent cerebellar and cerebral cortical spongiform degeneration and the presence of PRIONS. (From N Engl J Med, 1998 Dec 31;339(27))

Identifier: DOID:11949
Synonyms: CJD; Creutzfeldt Jacob Disease; Creutzfeldt Jacob syndrome; Creutzfeldt-Jakob syndrome; familial Creutzfeldt Jakob disease; familial Creutzfeldt-Jakob diseases
Parent terms: is a dementia; is a prion disease

Genes annotated directly (3):
- PRNP (prion protein (Kanno blood group)): confidence 2, TIGA
- RASSF2 (Ras association domain family member 2): confidence 2, TIGA
- PRND (prion like protein doppel): confidence 2, TIGA

Genes annotated directly: confidence 1, TIGA (16):
DUSP18, GAL3ST1, GRM8, KIAA1614, MR1, MTMR7, NPAS2, PES1, SEC14L3, SEC14L4, SEC14L6, SLC35E4, STX6, TCN2, VPS37A, XPR1
